PBX1 (PBX homeobox 1)
Homo sapiens, TFLink, small-scale evidence

Targets (5):
- HOXB1 (homeobox B1): inferred by curator [TRRUST]; PMID 17131398, 29087512
- NANOG (Nanog homeobox): inferred by curator [TFactS_via_DoRothea, TFe_via_DoRothEA, TRRUST]; PMID 22761861, 29087512, 22458515, 19522013
- PF4 (platelet factor 4): inferred by curator [TRRUST]; PMID 12609849, 29087512
- SOX3 (SRY-box transcription factor 3): inferred by curator [TRRUST]; PMID 19799567, 29087512
- VCP (valosin containing protein): chromatin immunoprecipitation assay, inferred by curator [GTRD, TFe_via_DoRothEA, TRRUST]; PMID 22458515, 17200190, 29087512, 27924024
